Organism: Homo sapiens
Source: Enrichr library PFOCR Pathways 2023
Set type: genes read from a pathway figure of a published paper
Resource: https://pfocr.wikipathways.org/

Genes (54):
- NDUFA5 (NADH:ubiquinone oxidoreductase subunit A5)
- NDUFB4 (NADH:ubiquinone oxidoreductase subunit B4)
- NDUFAB1-PS
- NDUFS8 (NADH:ubiquinone oxidoreductase core subunit S8)
- NDUFS2 (NADH:ubiquinone oxidoreductase core subunit S2)
- FH (fumarate hydratase)
- NDUFV1 (NADH:ubiquinone oxidoreductase core subunit V1)
- NDUFA11 (NADH:ubiquinone oxidoreductase subunit A11)
- NDUFA12 (NADH:ubiquinone oxidoreductase subunit A12)
- NDUFB4C
- COXFA4 (cytochrome c oxidase associated subunit FA4)
- NDUFB1 (NADH:ubiquinone oxidoreductase subunit B1)
- COX10 (cytochrome c oxidase assembly factor heme A:farnesyltransferase COX10)
- NDUFA8 (NADH:ubiquinone oxidoreductase subunit A8)
- NDUFS3 (NADH:ubiquinone oxidoreductase core subunit S3)
- NDUFAB1 (NADH:ubiquinone oxidoreductase subunit AB1)
- NDUFB7 (NADH:ubiquinone oxidoreductase subunit B7)
- NDUFA13 (NADH:ubiquinone oxidoreductase subunit A13)
- SDHB (succinate dehydrogenase complex iron sulfur subunit B)
- NDUFS4 (NADH:ubiquinone oxidoreductase subunit S4)
- NDUFB4B
- NDUFS7 (NADH:ubiquinone oxidoreductase core subunit S7)
- NDUFA1 (NADH:ubiquinone oxidoreductase subunit A1)
- NDUFB11 (NADH:ubiquinone oxidoreductase subunit B11)
- NDUFB6 (NADH:ubiquinone oxidoreductase subunit B6)
- COX6C (cytochrome c oxidase subunit 6C)
- NDUFS5 (NADH:ubiquinone oxidoreductase subunit S5)
- FLNB (filamin B)
- NDUFB3 (NADH:ubiquinone oxidoreductase subunit B3)
- NDUFB8 (NADH:ubiquinone oxidoreductase subunit B8)
- COX15 (cytochrome c oxidase assembly factor COX15)
- COX11 (cytochrome c oxidase copper chaperone COX11)
- NDUFA7 (NADH:ubiquinone oxidoreductase subunit A7)
- NDUFA2 (NADH:ubiquinone oxidoreductase subunit A2)
- NDUFS6B
- NDUFB10 (NADH:ubiquinone oxidoreductase subunit B10)
- SDHD (succinate dehydrogenase complex subunit D)
- NDUFB9 (NADH:ubiquinone oxidoreductase subunit B9)
- NDUFA11B
- NDUFS6 (NADH:ubiquinone oxidoreductase subunit S6)
- NDUFA9 (NADH:ubiquinone oxidoreductase subunit A9)
- COX7C (cytochrome c oxidase subunit 7C)
- NDUFA10 (NADH:ubiquinone oxidoreductase subunit A10)
- NDUFB5 (NADH:ubiquinone oxidoreductase subunit B5)
- NDUFC2 (NADH:ubiquinone oxidoreductase subunit C2)
- NDUFS1 (NADH:ubiquinone oxidoreductase core subunit S1)
- NDUFV2 (NADH:ubiquinone oxidoreductase core subunit V2)
- COX5B (cytochrome c oxidase subunit 5B)
- COX6C2
- SDHA (succinate dehydrogenase complex flavoprotein subunit A)
- COX17 (cytochrome c oxidase copper chaperone COX17)
- NDUFA6 (NADH:ubiquinone oxidoreductase subunit A6)
- SDHC (succinate dehydrogenase complex subunit C)
- NDUFB2 (NADH:ubiquinone oxidoreductase subunit B2)

Set: PMC6643872 F2
Study: PMC6643872
